GO term: Ala-tRNA(Thr) deacylase activity
Species: Bos taurus
Database: Gene Ontology annotations
Description: Catalysis of the reaction: L-alanyl-tRNA(Thr) + H2O = tRNA(Thr) + L-alanine + H+.
Identifier: GO:0106105
Synonyms: L-alanyl-tRNA(Thr) deacylase
Parent terms: is a aminoacyl-tRNA deacylase activity
Aspect: molecular function
Evidence codes: IEA electronic annotation

Genes annotated directly (2):
- E1BF78: enables, IEA
- DTD2 (D-aminoacyl-tRNA deacylase 2): enables, IEA
